DMRTB1 (DMRT like family B with proline rich C-terminal 1)
Homo sapiens, ChEA3 tissue library, breast

Content: genes co-expressed with the factor in samples of this tissue

Co-expressed genes (300):
POM121L10P, IMP3P1, CTD-2555K7.3, AC068831.12, OR7A18P, DUSP8P2, IZUMO1R, RP11-345P4.11, U51561.1, FGFR3P1, RP5-998G20.1, ACNATP, CICP7, DPEP3, RP11-20P5.2, KRT8P19, RPSAP34, C10orf62, SHC1P1, AC114814.2, ACTL7B, AC093166.2, R3HDM4, NPAP1P6, MTND2P17,
GAPDHP45, OR2P1P, RPSAP66, RP4-562J12.1, AC138035.3, TMEM17, OR51S1, MRPS21P2, NYX, PEAK3, SPMAP1, OR10H1, CLRN2, RP1-159M24.1, PURA, AC002523.1, GYG1P1, ZNF555, ECM1P2, GNAT1, IL17B, MARK2P17, ADAMTSL1, LY6L, KRT74,
SLC4A9, UGT2A2, FGF6, OR4A4P, AC097523.1, BMS1P8, OR2L1P, CAPZA3, PHOX2B, OR4B1, RP1-169K13.3, RP11-548K12.7, NUS1P3, DRD3, UBBP3, CH507-236L23.5, RP11-963H1.1, DMC1, AC062016.2, TAAR2, RPL34P29, RP11-570J4.2, SLC25A36P1, GLUD1P3, RP11-351O2.2,
DAGLB, IFNA10, LA16C-60H5.7, SERPINA2, POU5F1P6, RP11-420L9.2, GGTA2P, AC104131.1, BCAR1P2, FATE1, TAS1R2, LHFPL1, AC111200.7, AC006130.4, IFNLR1, GLTPD2, OR4G4P, KRTAP4-5, RP11-344N17.6, SPATA31F2P, GAPDHP23, LGI3, RP11-959I15.1, RP11-548K12.6, OR6J1,
PLPP4, TMEM229A, RP11-6B19.3, KRT27, NTSR2, AC006022.4, RP13-672B3.5, KRTAP5-5, RP11-29B11.5, TNRC18P2, OR1A1, AF238378.7, RUFY3, HMGB3P7, ASIC2, POM121L4P, RP11-417B4.3, KRTAP10-3, IGHVII-78-1, CICP19, SLAMF1, TMEM235, RP11-424C20.2, ALG1L15P, MPC1L,
GPR83, RP11-810H18.1, AC013399.3, CST13P, CTDP1, HIGD1AP14, ZAN, RP11-395C3.1, REG1B, CBFA2T2, RP11-116B19.2, RRP7A, KIR2DL2, LCN9, MAG, AQP2, MTCO1P52, AC104308.2, OR2T27, CDNF, RP11-492D6.3, MAGEA10, RBM8B, RP11-457I16.4, SALL4P6,
DNAJB1P1, SERPINH1P1, RPL18AP16, OR4A42P, NR1H3, RPSAP15, MRGPRX3, KRTAP4-1, TMEM97P1, IL3, AC005722.4, DENND1C, ADAD1, SFPQP1, RP11-1360M22.2, GRAMD4P6, TEX55, GAPDHP21, CCN6, BPIFB4, DUSP8P1, GLT6D1, ATOH7, AC010240.3, GLUD1P2,
MUC17, R3HDML, GOLGA2P4, SSTR4, PRSS36, RP11-368P15.1, RFKP2, CD2, RIBC1, FKBP11, ATP4A, PGA5, HMGN1P2, CRLF2, RP11-356C4.6, CAPN14, GAPDHP48, CTC-295J13.3, SIGLEC12, IGKV2D-18, OR2L2, TTBK1, PDE4C, NKX2-3, CACTIN,
HNRNPA1P39, LIPM, RPP25L, PTP4A1P3, OR7A1P, OR2A7, RP11-24M17.5, RP11-404G16.2, ZMYND15, AL022345.10, RP11-335G20.7, AF196972.4, OR8G1, CLUHP3, NF1P12, SMAD4, RP11-267M23.6, SSX6P, TRIM24, DMRTA2, SNX18P9, TOMM40L, AC005336.5, KCNT2, ULBP2,
CTD-2200P10.1, HLA-J, OPN4, AC009518.2, VRTN, CCDC12, RP13-93L13.2, POU2F3, LL22NC03-80A10.6, MROH7-TTC4, RP11-791G16.4, SF3B5, NKX2-6, DEFA5, RP11-146E13.5, RP13-444K19.1, RP11-409K20.7, OR7E158P, MYLKP1, CTD-2160D9.1, SSTR5, FOXL2, MTCO2P9, OR51H2P, FOXP3,
HSD3BP1, OR52B6, ZSCAN20, TRIM49D2, ZFYVE21, CSF2RB, ZNF415, IMP3, PRR13P3, KLF2P1, OR6C2, SLC25A6P1, ZSCAN5B, MUC22, OR2A5, RPSAP40, KIR2DP1, DXO, MEP1AP4, ERICH4, OR10H2, OR1S2, ZNF274, POM121L6P, CRYGEP,
RP13-279N23.2, KIF4CP, MNX1, SLC36A3, ZNF689, RP11-439M15.1, KRTAP4-9, BARHL1, SETP4, IGHVII-53-1, RP11-1109M24.13, CTBP2P2, RP11-556O9.3, CRYGN, RP3-341D10.1, DPEP2, EPC1, DEF6, SIGLEC21P, GBX2, HRH2, IGLC6, IL36A, RP11-72I8.2, RP11-864J10.2
